peptidyl-arginine methylation, to symmetrical-dimethyl arginine (GO:0019918)
Mus musculus, miEAA, GO Annotations indirect mature

microRNAs (10):
mmu-miR-3110-5p, mmu-miR-5101, mmu-miR-5125, mmu-miR-3064-5p, mmu-miR-1971, mmu-miR-3085-3p, mmu-miR-1896, mmu-miR-1981-5p, mmu-miR-129-1-3p, mmu-miR-129-2-3p
